Disease: X-linked sideroblastic anemia
Species: Homo sapiens
Database: Orphanet rare diseases and associated genes
Description: X-linked sideroblastic anemia is a constitutional microcytic, hypochromic anemia of varying severity that is clinically characterized by manifestations of anemia and iron overload and that may respond to treatment with pyridoxine and folic acid.
Identifier: ORPHA:75563
Parent terms: is a Disorder of porphyrin and heme metabolism; is a Constitutional sideroblastic anemia

Associated genes (1):
- ALAS2 (5'-aminolevulinate synthase 2): disease-causing germline mutation(s), PMID:21309041
